Transcription factor: MAFG (MAF bZIP transcription factor G)
Organism: Homo sapiens
Source: ChEA3, ReMap ChIP-seq library
Content: genes near the strongest ChIP-seq peaks of the factor, merged over experiments

Putative targets (1447):
DLGAP1-AS2, DLGAP1-AS1, MALAT1, H2BC11, H2AC11, H4C9, ZMYND8, ZNF217, ZKSCAN3, ZSCAN31, H2BC12, H2AC12, IGLV8-61, MIR3143, DUSP1, CMBL, RNA5SP478, LINC00656, IL1R1, RNU7-107P, TBCA, RNU2-62P, YWHAG, RNU6-560P, IRF2BP2,
RN7SL332P, CORO1C, MARK3, RNF217-AS1, RNF217, MYO18B, PRKAR2B, LINC00243, RN7SL174P, MGST3, LINC02570, LINC01625, SLC17A3, SDE2, SORT1, VEZT, CDC42BPA, FGD6, DNAJC2, RN7SL862P, SBNO1, MIR8072, PRDM1, PSMC2, LINC00184,
NQO2, LINC01011, USP15, MIR6125, RAB8B, KLHL6, RBCK1, LINC02212, ADAMTS14, NUP153, H4C8, EPGN, RTN4, STEAP1B, LINC02213, MAPKAPK2, KMT5A, TTC17, DNAJB2, TUBA4A, NFE2L3, RNF24, TRIB3, RNA5SP449, ELL2,
KLHL6-AS1, RN7SL494P, ANXA1, PMP22, E2F3-IT1, MKLN1, PREX1, MIR612, LINC-PINT, RNA5SP204, PDIK1L, RN7SKP241, MIR6124, LRRN2, H1-2, NEAT1, NFATC3, SLC7A11, NDFIP1, RNU6-1018P, RN7SKP249, RN7SL63P, ARHGAP26-IT1, LINC02577, TRIM27,
LINC01485, RNU7-169P, RNF182, MIR645, TUBA4B, ST3GAL5, ST3GAL5-AS1, PCYT2, NPB, THEM4, RNU6-930P, HCG14, BCAT1, ZC3HAV1L, PTP4A2, RNU7-55P, NAA25, CMPK1, ABHD5, DAPK2, KRT10, PRPH2, RHOBTB3, MIR29B2, MKRN1,
ZNF79, RNU6-141P, H3C3, RNU6-501P, RNU6-307P, CBR1, RNU6-194P, RNU6-1311P, SCIN, MIR29C, PPT2-EGFL8, ANO10, TK2, CKLF, CKLF-CMTM1, LINC01556, PPT2, EPB41, RNU6-927P, AFDN, PRRT1, KCNH2, AFDN-DT, VANGL1, ZP3,
LINC01873, SETD4, STK40, LINC01303, H2BC3, HKDC1, YWHAQ, CYREN, B4GALT6, EGFL8, MIR4659A, RNA5SP236, LINC01412, SH3GL3, RNA5SP218, CCL26, CPED1, ADRB2, TRIM69, MIR5188, MIR671, LINC02362, PLA2G12A, RNU6-992P, RN7SL128P,
KRT10-AS1, CHPF2, FTH1, LINC01010, SIRT7, RN7SKP186, SRGN, CARD19, NDRG4, TAF4B, UBAP1, ENC1, HEXB, CACYBP, KRAS, UBC, LUADT1, SH2D6, LINC01354, VAPA, NOS3, TMCO1, CAPG, SRXN1, RBM27,
SLC40A1, UCK2, TMEM167B, AKAP6, UBA6, UBA6-DT, MIR153-1, HSD17B12, IKBKE, MIR6769B, TAF13, RICTOR, MIR6721, RNU2-15P, TRIM67, MIR4286, BMP6, ALYREF, MIR5191, CRADD, RNU7-186P, BTN3A2, EGOT, RNA5SP240, ANXA5,
RNU6-543P, CFAP54, NCOA7-AS1, RN7SKP123, CLN8, PSMB2, SCARNA2, TBCC, ANKRD33, VCL, MIR101-2, SCARB1, SERPINB6, CMTM1, DCP2, MAP1LC3B2, CLCN3, NEK1, BICRAL, ANAPC11, RN7SKP280, LINC01094, DPF3, RN7SL672P, LEPROT,
TXNDC2, LEPR, STIL, NPIPB2, SNX29, PRDX6, LINC02038, FAM20B, SGMS1-AS1, MRO, GADD45A, CYB561, SGMS1, CYSTM1, MIR1293, KCNAB1-AS1, PLD1, ENAM, ARL4A, ST7, SNORD17, LINC01413, H2AC4, RNU1-58P, SLC17A2,
TRAFD1, CCRL2, AMPD3, MIR4731, LSM10, GLB1L, TBC1D22B, STK16, SCRT2, HM13-AS1, RNU6-384P, ST7-OT4, SLC6A6, MAPRE3, CTTN, LINC01484, HEMGN, LINC02363, RNU6-1283P, RNU6-210P, H3C2, SCN9A, GSR, TMEM217, COQ4,
ST7-AS1, TRUB2, GDF15, PYGL, CERS6-AS1, MIR620, RN7SL408P, LINC00173, CLLU1, NOSTRIN, MIR145, ABLIM3, RN7SL668P, RNA5SP239, LRP11, CTIF, LINC02334, UBXN8, SLC12A7, FASLG, RNA5SP450, TTC23L, LINC01635, KCNE4, ANGEL2,
TNFRSF17, AMBN, CFLAR, LINC00189, ASAP1-IT2, TMEM245, PSMA5, KSR1, RNU6-454P, BACH1, RNU4ATAC, MIR4700, BTN3A1, TPGS2, METTL27, KIAA1328, ROPN1L, PKD1L2, CHD1L, LINC02020, TSNAX, TSNAX-DISC1, TMEM100, RNU7-181P, TRNAU1AP,
DDIT4-AS1, ADD3, SH3BP5, DUSP6, TRAPPC9, SLFN14, DRC7, ROPN1L-AS1, HM13, SLAMF7, YDJC, SKIDA1, MLLT10, C8orf74, SMAD3, HMGCS1, TMEM26-AS1, MAN1A1, RNA5SP75, DCP1A, EDARADD, FMO5, HJV, RN7SL551P, SELPLG,
ARHGAP17, PCTP, IL18, TEX12, BCO2, GAB2, LINC00339, ALOX12, RN7SL39P, DDIT4, ROR2, CAND1, CCR5, GALNT7, MAFG, MIR3649, DNAJC6, IKBKE-AS1, TMEM26, RN7SL251P, RNU4-27P, MILIP, RHEB, DENND4A, LASP1,
PTRH2, SRD5A3-AS1, TMEM165, LNX1-AS1, MIR6516, SCARNA16, LINC02288, FAM120AOS, RNU6-1032P, CCDC116, HECW1, VMP1, SHE, TDRD10, H4C2, ACADS, CASS4, ELAPOR1, IGF2R, RNF157, CD164, CFAP276, MGME1, FAM120A, ADM,
LYPLAL1, SNX5, RFFL, RNA5SP124, LYPLAL1-DT, SEC24A, RN7SL66P, HIVEP1, COTL1, ZNF219, KTN1-AS1, MAP3K8, RNY4P16, AP2A2, ADGRF3, RNU6-47P, RNU6-223P, CAT, MIR143, MBOAT1, MIR1825, CIBAR1-DT, SAR1B, NEBL, LAMB3,
MIR5194, C1orf198, RNU7-45P, MOB1A, NEBL-AS1, PHACTR2-AS1, ADD3-AS1, IL17A, RNU6-680P, ITGB3, LINC01814, ASPH, MIR4470, STX2, LINC00316, LINC00629, NUDT4, PIM1, MEG3, RN7SL868P, TNFRSF8, CHID1, BCL3, ADAM9, HECW1-IT1,
TM2D2, DAPK1, PYCR2, CD69, ANXA2, TUBB1, SNHG20, SEC14L1, NKIRAS1, TOMM5, CLEC9A, BCO1, SESN3, LINC00607, PABIR1, ATP2A2, SIGLEC6, MITF, H2BC13, MEGF11, NR1D2, H2AC13, CSF1, PRG4, GMFB,
AGPAT1, CIBAR1, IFTAP, ADD2, PSAP, IRF2BPL, C1orf52, MAK16, AFG3L2, SGK1, LUZP6, DYNLT2B, TM4SF19-AS1, RNU6-732P, CLCN4, CLCF1, H3C10, CIAO2A, CSNK1D, MIR6741, SMIM15, RHAG, RNF5, ZNF3, B2M,
TTC9B, HBS1L, SNX1, PLCG2, CXCL8, LARS1, MTNR1A, SFRP2, STAM, PATL2, PHACTR2, SOS1-IT1, SLC22A23, CLEC1B, CYP4B1, SLC2A1, SLC6A9, LINC01132, MIR583, RNU6-565P, RHEBL1, SLC2A1-DT, SMIM15-AS1, TMEM270, STAM-DT,
RNU6-1255P, ARPP19, RNU6-252P, CCNP, NRSN2-AS1, NME1, NME1-NME2, RAG2, SNHG32, HSPA1B, LINC01732, SNORD3J, CD59, MIR6131, BCL10, SSX2IP, SLC17A5, KCTD20, PXT1, LUZP1, RNU7-120P, TXNIP, MARCHF6, RAB35, CLECL1,
FAM184A, IL36A, LGALS8-AS1, SNORD48, XXYLT1-AS2, NRARP, COA6, SYNJ2-IT1, SNORA73B, SIGLEC7, LDLRAP1, RPS27L, UNC119B, CDKN2C, NRIP1, MIR8085, FLNC, UTRN, OIT3, RNU6-271P, LINC02568, ABCC4, NR1H2, WSCD2, PPP1R15A,
RN7SL36P, ATP1A1, RNU7-23P, FKBPL, SPACA4, ARMC9, DST, RHOH, DHH, SDF2L1, DCAF4, RN7SL190P, CLEC12B, BEND6, FAF1, TMSB4X, AFF1, ARFGEF1, DYNC1H1, STARD3NL, CASP6, GPRC5C, MIR424, FOXO3, MIR6833,
GPR65, EIF5A2, MEIS1, DDR1-DT, MEIS1-AS3, MIR503HG, KCNN4, CSF2, NRSN2, CSTF1, AURKA, CRKL, CEP20, TRIM58, MIR6888, ODF1, MIR503, H2BC10, LINC00534, CAPN2, HDC, CLLU1-AS1, RNU6-199P, NEDD4L, SNORA28,
RFPL1S, NEFH, HEATR5A, AMOTL1, OTULIN, SNORA73A, MAN2A1, RNU4-50P, MARCHF3, RNU4-7P, EGLN3-AS1, SNORD52, MIR1205, TULP2, RNY4P34, FOLR3, NHSL1, PTPRN, RNU6ATAC18P, PRDM10, PRDM10-DT, SPRY4, UIMC1, DDR1, ZNF346,
SH2D3C, CDK9, MIR3960, BCL2A1, H4C1, KRT19, KRT15, DCAF12, RN7SL471P, MIR185, ENTPD1-AS1, MAP3K1, JMJD1C-AS1, H2AC14, MTHFD2, FAM193B, RDH10-AS1, KCNC3, PJA2, COPS6, KLLN, PTEN, SLC25A37, ZNF397, RNU6-951P,
HECTD4, BORCS6, RASSF5, H2BC14, STXBP5-AS1, COX20, MTPN, RNU6-777P, STXBP5, IFIT3, TRIM38, CILK1, CMPK2, RSAD2, SNHG30, RN7SL149P, IFNG, SNRNP35, SYNJ2, BEST1, MIR584, PRKCB, RN7SKP230, ZNF143, SACK1E,
LINC02332, CMTM2, MSANTD3, TMEM253, RNU6-1096P, ERP44, BTN2A2, STARD7-AS1, IL6, RABGAP1L, ABHD15-AS1, LYST, CAP1, LINC00824, RNA5SP341, ASH2L, MAP1B, INVS, ABCC2, MRPL35, BLVRA, MOCS1, RN7SKP259, SNHG3, H3C1,
STARD7, EED, DLEU2, REXO2, RCC1, CCDC12, RNU7-48P, LINC01852, NUCB1, SPATA2, HCG20, RNU6-835P, LINC00886, LINC01832, POC5, RN7SL502P, ZBTB39, ELP2, SLC39A6, COG2, G0S2, H3C8, ZNF335, TM4SF19, TM4SF19-DYNLT2B,
MBNL2, LINC01970, SCARNA12, PHB2, RNU6-135P, LINC02912, TBC1D14, ANAPC15, RNU6-677P, CCDC88B, SPRY4-AS1, LINC01700, RNU6-650P, EMG1, MIR4524B, SH3TC2, ADIPOR2, ROCK2, MYB-AS1, ST6GALNAC2, FAM170B, MGARP, CPEB4, CD300A, PTPRJ-AS1,
PCYT1A, RNU6-213P, SH3TC2-DT, MAPK13, SIGLEC8, RNU6-626P, LINC00467, CARINH, RNA5SP120, ANKRD33B, RNU7-143P, RBM12B-AS1, NBEAL2, MYEOV, RNU6-514P, EXOSC4, AP2S1, IGF2BP2, SMG9, CLU, CTSZ, MIR548H3, CDC50A, C11orf96, RNU6-993P,
LAPTM5, ALOX12-AS1, ZKSCAN4, CITED2, MIR141, RNASEK, VPS37A, LINC02412, ATF6B, OAT, TPD52L1, LYSMD3, IFITM3, CNOT7, OSBPL3, LINC02420, CD84, TPM1-AS, RNASEK-C17orf49, GSDME, RNU6-634P, MIR200C, HINT3, CYRIB, TAFA2,
RNA5SP216, GAB3, ADGRV1, LINC01923, ZBTB7B, LENEP, MIR7155, HNRNPF, MIR6088, ALX4, CD55, MIR200CHG, LINC02051, GAPVD1, RN7SL140P, MIR6843, RN7SL215P, MIR6510, TEAD1, MIR4696, NAA15, TENT2, RNU6-1133P, TNPO1, LINC01585,
RNU6-961P, ATF5, NRBF2, COL18A1, NCOA4, RNU6-859P, LINC02391, DDX59, LINC02370, E2F3, RNU6-348P, PMM1, HISLA, SNORD13, LINC02374, IGLV2-8, MIR650, RNU6-586P, MIR25, SRPK2, TANK, INPP4A, TEX41, NPAT, ATM,
HTR1D, TMEM107, RNU6-792P, MIR1260B, GOPC, TRAJ5, TRAJ4, TRAJ3, TRAJ2, TRAJ1, TRAC, RBM12B, IL22, CCDC174, TTI2, MIR93, MIR3137, CTSB, SCPEP1, GAREM1, UTP11, FPR3, OVAAL, MIR106B, KEL,
MIR6847, LINC02457, TRMO, TRBV14, KMT2D, CD22, FBXO9, PPM1E, ETFA, ABCB10, NKAPL, TRBV12-5, SGK2, H1-1, MIR4711, LINC00870, CXCL2, SNTB2, RNU6-693P, IGLV3-9, APBB2, TP53I13, TRAJ6, CITED4, NDUFC1,
IL4I1, ISL2, ZBTB38, LYRM7, AKAP4, TAL1, SLC2A8, MIR4666A, IL10RA, HSD11B1, PXN-AS1, MAB21L2, AQP9, RPLP0, MRPS18B, OR8B4, FOXN2, PIP4P2, BTN3A3, ABCB11, TSPAN5, RNU6-1238P, SLC35E1, CD99L2, ARL5A,
NUP62, PDCL, LINC01818, HINT1, EIF5, STAT1, DRC10, CREB3L2, TPCN1, FAM168B, RBM33, RN7SKP197, RNU6-919P, LRRC70, B4GALT1-AS1, C1orf162, RAB18, SPHK2, IMMT, GAD1, ERICH2, RNU6-910P, ABHD15, P4HTM, RPL18,
CDK6, DIPK1A, RNU6-1240P, NME2, KLK4, DUSP10, PGPEP1, ASPM, CAV1, RN7SL75P, CCDC34, ZSCAN26, RNU6-1161P, TRAJ7, SIGLEC9, B4GALT1, LINC02543, AKR1D1, AMN1, SHC1, CKS1B, MIR4258, FLAD1, TTBK2, PPP4R3B,
PSMA3, MIR3189, PPP1R10, PDIA4, TOP1, RCSD1, CCNB3, SNORA11B, MCU, AGER, PPARGC1B, RNU6-176P, PLEKHA4, MACIR, SSC4D, TNFAIP3, PTPRJ, RNA5SP448, TIMP4, H2BC26, MIR133A1HG, LINC00964, GARIN4, BAG3, HAPSTR1,
H2AC25, TMEM135, NFIC, PCED1B-AS1, GNL3, ATL2, BACC1, GATA1, RNU6-29P, SPEN, LINC01353, MIR542, SAMSN1-AS1, MIR4676, MEIS1-AS2, GRPR, RREB1, MIR4487, BACH2, GSEC, RN7SKP97, SLC16A5, HTATIP2, ST3GAL4, MIR301B,
PMAIP1, WASHC4, GGNBP2, FPGS, ASIP, FPR1, CA12, RNA5SP78, COIL, SLC39A13, RNU5B-3P, PGAM1, RNU6-534P, IKBKB, SUMO2, TRMT5, RRP12, SNORD118, TP53BP1, HIBADH, CREG1, TAB3, LINC01629, SLC38A6, TRAJ9,
PIR, RAPGEF1, MIR130B, CHIT1, RNU6-497P, EFHD2, KRT5, MIR1207, SYF2, SLC43A3, STAT4, ATG9B, MIR3128, MRPL48, COX16, MAP1A, MIR1-2, CCDC136, NCR2, CFAP99, LEFTY1, AHSG, RN7SL328P, HOMER1, ZFYVE28,
CTSC, MIR1208, PAF1, MED29, LINC00222, NUP160, NT5C2, C18orf32, GALC, MNDA, ZFPM2-AS1, MIR450A2, RNU2-51P, SLC44A5, HFE, KHK, GPAA1, MIR1539, C8orf44, RACGAP1, MAML2, SGK3, FTX, SNX9, PAICS,
MYO19, MTFP1, RAB20, MIR450A1, SNORA63C, PPAT, STMP1, RFC5, TRBV15, CHD1, CHD1-DT, GRHL1, APC, ABCC3, ZFP36, LINC01675, FECH, ACTR3, LINC02384, LINC02196, ACSL6, VCPIP1, NMI, LEFTY2, SULT2B1,
BECN2, IGLV3-10, FHL3, SACK1C, MIR450B, ARL15, MAPK1, FBXO28, RNU7-81P, BPGM, RN7SL334P, CCDC71L, LXN, RPS6KC1, MIR4750, ZNF24, PRG3, ETV1, EHD1, GPD2, RNU6-608P, VAMP4, ZBTB48, CDC42, HS1BP3-IT1,
TSKU, RNU6-1154P, MIR557, SACK1C-AS1, MIR3681HG, CHMP1B, LINC02155, RANBP9, INSIG1, GAPDH, HPS5, GTF2H1, RNF215, ARHGEF12, CGRRF1, AREG, EIF6, NAPA, RNU6-667P, ADGRG1, OPLAH, SNORD7, TMEM140, TRAJ10, WDR41,
MIR4802, HES1, OR8G5, MIR4530, HCG15, RNU6-40P, GABPB2, MTERF1, GSDMA, CFAP299, SUSD3, SNORD58C, CDC42SE1, ELP6, UBE4B, CDCP1, TRMT11, ATP6V1C1, HDDC2, ERMP1, TBPL2, RNU6-564P, LGALS8, ALKBH3, LINC01553,
KIF2A, IL18RAP, TSLIG1, DIP2B, KIAA0232, MIR640, PLEKHG2, ID1, OR8G1, SNORA79, RAP1GAP, MIR4751, TCAIM, NAPEPLD, BEND7, RBBP4, RNU6-1055P, LINC01863, RNY3P8, MIR3163, RNU6-1025P, PALLD, PIGX, SERP1, EPHB6,
MIR378A, AP1AR, NRROS, RN7SL566P, ACKR5, MIR4779, F11-AS1, CLIP1, MIR133A1, LINC01258, RGS9BP, LINC01897, RNU6-913P, SPATA9, ZNF184, PYGO2, AGPAT5, SLC13A4, ATP8B4, CNNM4, TLK1, CLASP1, MIR21, CARD6, RNU7-38P,
ZC3H6, NIFK-AS1, H4C11, HPGDS, RNU6-758P, ANKRD40, ANXA2R, PCBD1, RTN4RL2, POPDC2, EREG, GOLGA7, FEZ1, RNU7-149P, ANKRD27, SELENOT, VPS26A, NUP43, PCMT1, LINC02161, MCPH1-AS1, RBM45, MAP3K14, BAG1, CHMP5,
MARCKS, TANGO2, FLYWCH1, RNA5SP290, IL10, B3GALNT2, TRAJ11, SCRG1, LINC00608, MIR374A, B4GALT5, ANKRD46, RNY4P7, HERPUD2, LINC00963, ADAR, GDPD4, CNBP, PITHD1, SLC27A2, DKK3, PARD6B, NOD1, MRPL40, RNU6-968P,
CHPT1, ARL11, MIR548A2, SNORD58A, CHMP1B-AS1, GNPDA1, PFKP, MIR545, TMEM44-AS1, THUMPD1, MRPS11, MRPL46, ELOA-AS1, ARVCF, CDK5R2, TRBV12-4, ASPRV1, GNA12, HECTD1, GMPR, NUDT19, HMGN4, BBOX1-AS1, FAM3C, RN7SL487P,
LITAF, TGM3, RPL23, ENSA, SLC35D4, IDH2, SNORD58B, PRXL2C, IDH2-DT, RN7SKP299, RN7SL418P, LINC00880, COL18A1-AS2, HSPA1A, PBRM1, ATAD1, RNF216-IT1, SBF2, KLF6, RN7SL263P, AAGAB, RNA5SP270, PIP4K2A, VPS11, LIN7B,
CHRDL2, TRAJ12, SMCO4, IQCH, LIMD1, RNA5SP494, SLX4IP, ETS2, RN7SL356P, UBR4, NOX5, RCOR3, MIR4708, ZBTB2, RPL17-C18orf32, TEC, STX6, ELOVL6, RPL17, GPR137B, RN7SKP254, SNX2, APOC1, SLC2A9, RNU6-1093P,
MSS51, LDHA, RNU6-970P, TECR, ZEB2, ZEB2-AS1, HSPA1L, DCLRE1A, POFUT3, UBE2K, TMOD1, WASHC3, FOSB, ATF3, MASP1, YBEY, LEP, PTDSS1, EXOSC9, IFNG-AS1, IDH1-AS1, ARL6IP6
